# pleurum

Organism: Drosophila melanogaster
Source: FlyBase phenotype annotations (phenotypic class, or the anatomical structure affected)

Lateral and ventral integument of an adult external thoracic segment, excluding the sternum.

Genes whose perturbation gives this phenotype (3):
- al (aristaless): al<ex> (somatic clone) PMID:9778507
- arm (armadillo): arm<2> (ectopic, somatic clone) PMID:12015301
- Mad (Mothers against dpp): Mad<12> (somatic clone) PMID:10409497

Further genes annotated to more specific terms (27):
ac, Antp, Appl, aux, Brd, chic, dsh, H, klu, Lim1, N, neur, nub, ovo, Pc, pnr, pyd, qm, Ras64B, sc, sca, Scr, TER94, tsh, Uba1,
Ubx, wg

Identifier: FBbt:00004553
Synonyms: pleura; pleuron
Parent terms: is a region of integument; part of adult external thorax
Child terms with annotated genes: episternum (24); epimeron (1); prothoracic pleurum (1); mesothoracic pleurum (27); metathoracic pleurum (2)
